Organism: Homo sapiens
Source: Harmonizome dataset HMDB Metabolites of Enzymes
Set type: metabolite
Association: protein-metabolite associations by manual literature curation
Measurement: association by literature curation

Genes (34):
CPT1A, PNPLA4, LIPA, SLC27A1, DGAT1, CPT2, APOC3, DGAT2, APOA1, PNLIP, PNLIPRP1, APOA4, LIPC, APOA5, PNPLA3, MOGAT1, MOGAT3, P4HB, MOGAT2, LPL, CETP, CD36, CEL, APOB, CPT1B,
LIPF, MGLL, PLB1, PNLIPRP2, LIPE, LIPG, CES1, MTTP, APOE

Gene list: TG(16:0/18:3(6Z,9Z,12Z)/18:4(6Z,9Z,12Z,15Z))
Link: http://www.hmdb.ca/metabolites/HMDB44299
